Organism: Danio rerio
Source: FishEnrichr library Phenotype GeneRIF Predicted zscore
Set type: genes predicted for the term from their co-expression with genes already linked to it

Genes (85):
gpib, rock2a, ahr2, tnnt2a, tbx20, mcamb, myo18ab, jam3b, cdh5, spry4, bag3, gata5, socs3a, epas1b, pard6gb, myo1cb, crip2, kcnh6a, flncb, prdm5, kank2, add3a, dhh, tgfb2, hspa12b,
tmem88a, kdrl, tnfrsf1a, sele, dusp6, vclb, nppa, tfpi2, bmp10, mustn1b, hes1, trim63a, ror2, hspb7, tgfb3, plxnb2a.1, mylk3, kdm6ba, heg1, cav1, adgra2, dll4, vap, msna, trpv4,
tie1, ccdc80, actc2, lrrc39, ppp2r3a, serpine1, dtnba, igf2b, angptl2b, gata6, itga5, ltbp3, rhoua, popdc2, cxcl18b, myo1ea, stat3, urp1, rnf207b, flt1, gata4, nppb, ehd1b, hspb11, il6st,
notch1b, egfl7, nkx2-5, kdr, klf6a, gas6, cmlc1, msrb3, wnt4, mvp

Gene list: embryonic heart tube development
